embryo development ending in birth or egg hatching
Homo sapiens, miEAA, miRPathDB GO Biological process mature

microRNAs (62):
hsa-miR-100-5p, hsa-miR-101-3p, hsa-miR-125a-5p, hsa-miR-125b-5p, hsa-miR-126-3p, hsa-miR-128-3p, hsa-miR-130a-3p, hsa-miR-132-3p, hsa-miR-133a-3p, hsa-miR-133b, hsa-miR-138-5p, hsa-miR-140-5p, hsa-miR-141-3p, hsa-miR-145-5p, hsa-miR-185-5p, hsa-miR-18a-5p, hsa-miR-196b-5p, hsa-miR-199a-5p, hsa-miR-19b-3p, hsa-miR-200a-3p, hsa-miR-200b-3p, hsa-miR-200c-3p, hsa-miR-203a-3p, hsa-miR-205-5p, hsa-miR-206,
hsa-miR-21-5p, hsa-miR-2110, hsa-miR-218-5p, hsa-miR-219a-5p, hsa-miR-22-3p, hsa-miR-221-3p, hsa-miR-223-3p, hsa-miR-27a-3p, hsa-miR-29b-1-5p, hsa-miR-31-5p, hsa-miR-3153, hsa-miR-339-3p, hsa-miR-33a-5p, hsa-miR-33b-5p, hsa-miR-34a-5p, hsa-miR-376c-3p, hsa-miR-378a-3p, hsa-miR-424-5p, hsa-miR-429, hsa-miR-4318, hsa-miR-4441, hsa-miR-4467, hsa-miR-451a, hsa-miR-4666a-3p, hsa-miR-4693-5p,
hsa-miR-491-5p, hsa-miR-497-5p, hsa-miR-5003-5p, hsa-miR-518c-3p, hsa-miR-574-3p, hsa-miR-663a, hsa-miR-6733-5p, hsa-miR-6739-5p, hsa-miR-6820-5p, hsa-miR-8062, hsa-miR-892a, hsa-miR-9-5p
